# seminiferous tubule development (GO:0072520)

Organism: Rattus norvegicus
Source: miEAA, GO Annotations indirect mature

microRNAs (4):
rno-miR-1-3p, rno-miR-146a-5p, rno-miR-29a-3p, rno-miR-378a-3p
